Relations of Homo sapiens MIR4732 in curated interaction databases, through Pathway Commons

MIR4732 interacts with AGO2 (BioGRID) [PMID 29955039].